Wisconsin syndrome
Homo sapiens, Enrichr library Rare Diseases GeneRIF ARCHS4 Predictions

Set type: genes associated with a disease
Resource: https://www.ncbi.nlm.nih.gov/gene/about-generif

Genes (200):
ABL1 ABR ACIN1 ADCY6 ADD1 AFF4 AGPAT3 AHNAK AKT1 ANAPC2 ANKRD52 ANO6 ANXA11 ANXA6 ARAP1 ARHGAP35 ARHGEF11 ARHGEF12 ARHGEF17 ARHGEF2 ATN1 ATP2A2 ATP2B4 ATRN ATXN7L3
BAG6 BCL2L2 BLTP2 C6orf89 CALCOCO1 CAMTA2 CDC42BPB CHD3 CHPF2 CIC CMTR1 CNOT12 CTDSP2 CTIF DAB2IP DDX17 DENND5A DLST DNAJB2 DNM2 DVL3 DYNC1H1 EHBP1L1 ERGIC1 FAM168A
FAM168B FLNA FOXO4 FURIN FYCO1 GAK GBF1 GNB1 GPR107 H6PD HDLBP HECTD4 HIPK3 HTT HUWE1 IGF2R ILRUN INF2 INPPL1 IQSEC1 ISY1-RAB43 KANK2 KDM2A KDM3B KDM5C
KHNYN KIF13A KIF1C LAMA2 LAMB2 LASP1 LENG8 LRP1 LRP10 MACF1 MAP4 MAPK8IP3 MAPKAPK2 MAST2 MEF2D MEGF8 MFN2 MGRN1 MICAL2 MINK1 MPRIP MYH9 MYL9 MYO18A MYO1C
MYO9B NACC2 NCOR2 NDST1 NFE2L1 NOP9 NOTCH2 NUCB1 NUMA1 OGDH PACS1 PACSIN2 PALM2AKAP2 PBX2 PCNX1 PDE4DIP PGM5 PHF2 PI4KA PICALM PIP5K1C PKD1 PKD1P1 PLEKHM2 PLXNB2
PPP1R12B PPP1R12C PPP1R9B PPP3R1 PRKACA PRRC2A PRRC2B RAB5B RALGDS RAPGEF1 RERE RHOQ RP11-958N24.1 RXRA SAMD4A SBF1 SCAF1 SEC16A SEPTIN9 SH3BP5L SH3PXD2A SIN3B SKI SLC12A4 SLC41A1
SORBS1 SORT1 SP1 SPTAN1 SPTBN1 SRCAP SRRM2 STK40 STRN SUN2 SUPT6H SVIL SYNPO TAOK2 TBC1D2B TBC1D9B TECPR2 TEP1 TFE3 TGOLN2 TLN1 TMBIM1 TMEM127 TMEM63B TNS1
TNS2 TOM1L2 TPCN1 TRAPPC10 TRIM8 TRIO TRIP12 TSPAN9 UBE2H UBR4 UPF1 USP19 VPS13D WDFY3 WDR26 WDTC1 WNK1 ZBTB4 ZBTB47 ZC3H7B ZDHHC5 ZER1 ZNF592 ZNF865 ZSWIM8
